Organism: Homo sapiens
Source: Probes & Drugs

Targets (7):
- GAA (alpha glucosidase): biochemical pActivity 5.5
- SENP7 (SUMO specific peptidase 7): biochemical pActivity 6.01
- SENP6 (SUMO specific peptidase 6): biochemical pActivity 6.06
- CASP3 (caspase 3): biochemical pActivity 6.04
- RORC (RAR related orphan receptor C): biochemical pActivity 6.98
- KLF5 (KLF transcription factor 5): cellular pActivity 5.82
- SENP8 (SUMO peptidase family member, NEDD8 specific): biochemical pActivity 6.1

Compound: PD230567
